microRNA set: detection of chemical stimulus
Species: Homo sapiens
Database: miEAA, miRPathDB GO Biological process mature

microRNAs (1):
- hsa-miR-335-5p
